# ZNF184 (zinc finger protein 184)

Organism: Homo sapiens
Source: ChEA3 tissue library, ovary
Content: genes co-expressed with the factor in samples of this tissue

Co-expressed genes (300):
TADA1, ZNF845, AASDH, NAA35, ST13, CPSF3, HELQ, RIOX2, ELF1, CEP295, CPAP, CAMKMT, OBI1, NF1P9, STXBP3, TAX1BP1, ALDH9A1, TPP2, COPB1, SUN5, BRCA2, C9orf57, GOLGA4, NOL8, RAD21L1,
SPMIP4, METTL18, EFL1, CLCN1, SRFBP1, DZIP3, NUP58, ZNF816, PDS5B, C11orf40, ZC3H14, STARD6, API5, LIN9, ALG6, OR4G11P, FAM81B, PNRC2, CXorf66, TDP1, ZNF624, ATG3, HBS1L, CABCOCO1, PPIL4,
SMARCAD1, FOXN2, TPTE2P5, TOP2B, ABCC12, BORA, ATF6, PPP1R36, OTOP1, GALNTL5, ZSCAN9, RABL3, ZMYM5, DRAM2, PDIK1L, SMC2, TOM1L1, CENPC, JMJD1C, SUCLA2, IFT88, ATG5, OR4G1P, NEDD1, RP11-216M21.9,
CDADC1, SLC8A3, ZNF143, ADPRM, CWC22, ITSN2, TBPL1, ABCC11, MAP3K19, TRAPPC13, QSER1, SLMAP, RNGTT, LRIF1, MFSD8, C12orf56, TAF1A, PIK3R4, MMP26, GTF2IP4, SYCP2L, MRPL39, SBNO1, MTCYBP3, MED23,
TDRD7, IBTK, COPB2, ZNG1B, DNAI3, FSIP1, LRRCC1, TMTC3, CEBPZ, CCDC191, GUCY2C, CH17-164J11.1, RP11-111F5.5, YES1, WASHC2C, CFC1, RPAP3, RB1, POM121L2, INTS4P1, CEP97, CCDC172, PGGT1B, ANAPC1, RANBP9,
LCA5, KIF18A, EFCAB5, PLS1, VPS13A, PDSS2, HNRNPKP4, CRNKL1, FASTKD1, CNTRL, OR7A5, HIBCH, TTC21B, AQR, ROCK2, GAS2, ZNF30, RP11-848G14.2, TRAV41, RP11-114F3.2, CCDC73, U2SURP, KCNH5, ABCB7, CNTD1,
FMO4, YIPF1, GCNT1, ZNF726, MLH3, MTIF3, CYP2A13, STAU2, LIN54, LHFPL7, VAMP7, UFL1, CNBD1, ZNF84, ZNF468, NCK1, TM9SF2, AC005488.11, SKA3, SMC3, BBS4, SLC5A4, IFT74, RP11-454P7.1, PSMG2,
RTTN, MTMR6, WDR48, RP11-585F1.6, CTAGE1, BSPH1, KIR2DL3, CTB-134H23.2, SRI, TDRD3, WASHC2A, LRRC70, RLF, C3orf38, AP3M1, ASB15, OR7E37P, ITGB1BP2, ERCC6L2, EXOSC8, KTN1, FBXO30, STIL, PDCD10, SAMD7,
SACK1B, MEP1A, OR8H2, NAA16, TYW1B, ZNF214, ZNG1A, NUP153, VTA1, KIF14, ARID2, CWF19L2, TOPBP1, RGPD6, AHCTF1, BMS1P16, RPL23AP53, SMG1P2, ZBTB33, USPL1, USP47, TEC, WDHD1, POLR2B, BPI,
ESD, ARFIP1, AC108938.3, PARG, BNIP3P17, ZNF519P3, MIS18BP1, AGTR2, C5orf47, BANF1P4, NPIPB1P, SRSF10, RP11-241F15.1, OR2L3, AGTPBP1, ANKRD18A, OR10D4P, BLTP3B, ZFP3, ZNF322, XRCC5, CT476828.11, CT476828.22, BMS1, PTBP3,
VPS35, OR1F2P, TBK1, OR4C4P, SLAIN2, LYG2, C1orf87, RAB3GAP2, GLYATL1P4, PPP2R5C, INTS2, MED4, TRIM49B, RP11-632K20.2, ZNF859P, ERBIN, MS4A8, ZNG1E, KIR2DL2, STAG1, FBXO16, OR6M2P, C1orf146, ZNF479, RP11-166N6.1,
SPDYE4, CFAP57, CEP170P1, LRGUK, GPA33, GJA10, C5orf52, ZNF311, CTXN2, CD2AP, RP11-170L3.6, MYNN, ZNF658B, OR7E1P, AC009237.10, FSBP, GDAP2, SMR3B, OR10G2, DDIAS, DNAJC21, UMOD, KRT39, OR56B4, SLC10A5
